Gene-disease associations from all sources, text mining included, DisGeNET
Organism: Homo sapiens

Abnormality of muscle size: GRIA3
Abnormality of nasopharyngeal adenoids: ASXL3
Abnormality of neck blood vessel: FOXE1, GNAQ, HABP2, MINPP1, TRAF7
Abnormality of neurogenesis: GSK3B
Abnormality of neutrophil morphology: RPS14, CXCR4
Abnormality of neutrophil physiology: RAC2
Abnormality of ocular abduction: GRM1
Abnormality of ocular smooth pursuit: MRE11, POLR3A, TMEM216, INPP5E, SYT14
Abnormality of ornithine metabolism: OTC
Abnormality of placental membranes: TBC1D24
Abnormality of primary molar morphology: ADAMTS2
Abnormality of primary teeth: B4GALT7
Abnormality of red blood cells: SLC2A1, C1GALT1C1
Abnormality of renal excretion: DMP1, ENPP1
Abnormality of reproductive system physiology: TP53
Abnormality of salivation: SERPING1, FLG, FLG-AS1
Abnormality of skeletal maturation: PTPN11
Abnormality of skeletal morphology: ABL1
Abnormality of skin adnexa morphology: PTCH1, FOXP1
Abnormality of skull size: KMT2E
Abnormality of somatosensory evoked potentials: ADGRB2, TIMM8A, ATXN1, GJC2
Abnormality of subcutaneous fat tissue: COL1A1, COL1A2, CNTNAP1, ADAMTS2
Abnormality of the 5th metacarpal: KIAA0586, CSPP1
Abnormality of the 5th toe: FREM1
Abnormality of the Leydig cells: CYP11A1, LHB, PSMB8, SMS
Abnormality of the anterior fontanelle: MEFV, SZT2
Abnormality of the aryepiglottic fold: KCNMA1, EIF4A3, KCNMA1-AS1
Abnormality of the astrocytes: AIFM1
Abnormality of the auditory canal: VPS37A
Abnormality of the autonomic nervous system: GCK, RAD21, TWNK
Abnormality of the breast: FOXL2
Abnormality of the calcaneus: LBR, HDAC6
Abnormality of the cerebellar peduncle: SACS
Abnormality of the cerebral ventricles: DYRK1A, ROGDI, UBA5, NPHP3-ACAD11
Abnormality of the cerebrospinal fluid: DNMT1, POLG, TK2
Abnormality of the cerebrum: PCGF2, EYA1, SIX1, PDCD10
Abnormality of the cheek: KAT6B, ATP6V0A2
Abnormality of the clitoris: ISL1, TALDO1, TP63
Abnormality of the clivus: RPS6KA3, DKK1
Abnormality of the cochlear nerve: OTOF
